ADP biosynthetic process
Sus scrofa, Gene Ontology annotations

The chemical reactions and pathways resulting in the formation of ADP, adenosine 5'-diphosphate.

Identifier: GO:0006172
Synonyms: ADP anabolism; ADP biosynthesis; ADP formation; ADP synthesis
Parent terms: is a purine ribonucleotide biosynthetic process; is a purine ribonucleoside diphosphate biosynthetic process; is a ADP metabolic process
Aspect: biological process
Evidence codes: IBA biological aspect of ancestor; IEA electronic annotation

Genes annotated directly (4):
- A0A287BQC1: involved in, IBA
- AK1 (adenylate kinase 1): involved in, IEA
- AK2 (adenylate kinase 2): involved in, IEA
- AK3 (adenylate kinase 3): involved in, IEA
